dilated cardiomyopathy 10Q
Homo sapiens, Rat Genome Database disease ontology annotations

A dilated cardiomyopathy characterized by diminished left ventricular ejection fraction (LVEF) and dilated ventricles with endocardial thickening and interstitial fibrosis.

Identifier: DOID:9009445
Synonyms: CARDIOMYOPATHY, DILATED, 1QQ; CMD1QQ
Parent terms: is a dilated cardiomyopathy
Evidence codes: IAGP association of genotype and phenotype

Genes annotated directly (1):
- C10orf71 (chromosome 10 open reading frame 71): IAGP from ClinVar; IAGP from ClinVar PMID:25741868
